# Mrpl57

Organism: Mus musculus
Source: miEAA, miRTarBase mature

microRNAs (4):
mmu-miR-673-5p, mmu-miR-709, mmu-miR-5123, mmu-miR-298-5p
